EP300 (Homo sapiens): relations recorded in curated interaction databases (part 2 of 2)

EP300 interacts with MOGS (BioGRID) [PMID 33742100]; MORF4L1 (IntAct/BioGRID) [PMID 20808282]; MORF4L2 (IntAct) [PMID 20808282]; MORN1 (BioGRID) [PMID 33742100]; MOV10 (BioGRID) [PMID 33742100]; MPG (BIND/HPRD) [PMID 14761960]; MRE11 (IntAct/BioGRID/HPRD) [PMID 16051665, 20808282]; MRM3 (BioGRID) [PMID 33742100]; MRPL23 (BIND) [PMID 15494311]; MRTFA (BioGRID) [PMID 26476216]; MRTO4 (BioGRID) [PMID 33742100]; MSH2 (BioGRID) [PMID 33742100]; MSH6 (BioGRID/HPRD) [PMID 16051665, 33742100]; MSTO1 (BioGRID) [PMID 21988832]; MTA1 (BioGRID) [PMID 16617102]; MTA2 (BioGRID) [PMID 30110629, 33742100]; MTDH (BioGRID) [PMID 27956703, 33742100]; MTF1 (BioGRID) [PMID 18458062]; MTO1 (BIND) [PMID 11314031]; MTOR (BioGRID) [PMID 29033323]; MTREX (BioGRID) [PMID 33742100]; MUC1 (IntAct/DIP) [PMID 22869720]; MYADM (BIND) [PMID 16137620]; MYB (BIND/IntAct/BioGRID/HPRD) [PMID 10656693, 11585920, 15691758, 20364308, 25740244, 29954426 and 1 more]; MYBBP1A (IntAct/BioGRID) [PMID 21471221].
EP300 interacts with MYBL2 (BioGRID/HPRD) [PMID 11733503]; MYC (IntAct/BioGRID/HPRD) [PMID 12776737, 15616592, 16126174, 16287840, 17157259, 32140074 and 1 more]; MYCN (BioGRID) [PMID 34772733]; MYH10 (BioGRID) [PMID 33742100]; MYH9 (BioGRID) [PMID 33742100]; MYOD1 (BIND/IntAct/BioGRID/HPRD) [PMID 8621548, 9001254, 9659901, 9862959, 12665587, 17964260 and 3 more]; N4BP2 (BioGRID/HPRD) [PMID 12730195]; NAA15 (BioGRID) [PMID 33742100]; NABP2 (BioGRID) [PMID 23184057, 26170237]; NACA (BioGRID) [PMID 33742100]; NADK (BioGRID) [PMID 33742100]; NAMPT (BioGRID) [PMID 33742100]; NANOG (BioGRID) [PMID 23708658]; NAP1L1 (IntAct/BioGRID/HPRD) [PMID 11073993, 11940655, 14966293, 30902546]; NAP1L4 (BioGRID/HPRD) [PMID 11073993]; NASP (BioGRID) [PMID 30110629, 33742100]; NAT10 (BioGRID) [PMID 33742100]; NBN (IntAct/BioGRID/HPRD) [PMID 16051665, 21108945]; NCAM1 (BIND) [PMID 15494311]; NCBP1 (BioGRID) [PMID 33742100]; NCBP3 (BioGRID) [PMID 33742100]; NCLN (BioGRID) [PMID 33742100]; NCOA1 (BIND/BioGRID/HPRD) [PMID 10973497, 11113179, 12189208, 12208951, 14722092, 15688032 and 1 more]; NCOA2 (BIND/BioGRID/HPRD) [PMID 9920895, 10490106, 15731352, 20448036]; NCOA3 (IntAct/BioGRID/HPRD) [PMID 9267036, 10490106, 10655477, 10866661, 11823864, 15145939 and 7 more].
EP300 interacts with NCOA6 (BioGRID/HPRD) [PMID 10823961, 12189208]; NCOR1 (BioGRID) [PMID 17073437]; NCOR2 (BioGRID) [PMID 17073437]; NDUFA3 (BIND) [PMID 16137620]; NEDD1 (BioGRID/HPRD) [PMID 16051665]; NEDD4 (BioGRID) [PMID 34111220]; NEIL2 (BioGRID/HPRD) [PMID 15175427]; NEK1 (BIND) [PMID 15315758, 15494311]; NEK9 (BioGRID) [PMID 33742100]; NELFE (BioGRID) [PMID 33742100]; NEMF (BioGRID) [PMID 33742100]; NEUROD1 (BioGRID/HPRD) [PMID 10545951, 11756538, 11788592, 14752053]; NFATC1 (BioGRID/HPRD) [PMID 15117818, 21413932, 27637333]; NFATC2 (BioGRID/HPRD) [PMID 9625762, 27637333]; NFE2L2 (BioGRID) [PMID 32057361]; NFIA (IntAct/BioGRID) [PMID 35140242]; NFKB1 (BioGRID) [PMID 11739381, 12471036, 12960163, 14662860, 20065107, 22013068 and 1 more]; NFKBIA (BioGRID) [PMID 19456861]; NFS1 (BioGRID) [PMID 33742100]; NFYA (BioGRID) [PMID 15647279, 16959611, 18815279, 21565167]; NFYB (BioGRID/HPRD) [PMID 9799238, 10075648, 15454570]; NKRF (BioGRID) [PMID 33742100]; NMD3 (BioGRID) [PMID 33742100]; NME2P1 (BioGRID) [PMID 30110629]; NMT2 (BioGRID) [PMID 33742100].
EP300 interacts with NOB1 (BioGRID) [PMID 33742100]; NONO (BioGRID) [PMID 30110629, 33742100, 34017080]; NOP14 (BioGRID) [PMID 33742100]; NOP2 (BioGRID) [PMID 33742100]; NOP53 (BioGRID) [PMID 33742100]; NOP56 (BioGRID) [PMID 33742100]; NOP58 (BioGRID) [PMID 33742100]; NOP9 (BioGRID) [PMID 33742100]; NOSIP (BioGRID) [PMID 33742100]; NOTCH1 (BioGRID/HPRD) [PMID 11604511, 14500836, 19838210, 22100894]; NOXA1 (BioGRID) [PMID 21988832]; NPAS2 (BioGRID/HPRD) [PMID 14645221]; NPM1 (BioGRID) [PMID 11980644, 16107701, 17475621, 29746960, 33742100]; NR1H3 (IntAct/BioGRID) [PMID 25962847, 33742100]; NR1H4 (BioGRID) [PMID 19883617]; NR1I2 (BioGRID) [PMID 26855179]; NR2F2 (HPRD) [PMID 9826778]; NR2F6 (BIND) [PMID 16137620]; NR3C1 (BioGRID) [PMID 12208951, 17884810, 23125313, 31182584]; NR3C2 (BioGRID) [PMID 25707758]; NR4A1 (BioGRID/HPRD) [PMID 12082103, 20438716]; NRDC (BioGRID) [PMID 33742100]; NSDHL (BioGRID) [PMID 33742100]; NSF (BioGRID) [PMID 30110629, 33742100]; NUB1 (BioGRID) [PMID 33742100].
EP300 interacts with NUCKS1 (BioGRID) [PMID 33742100]; NUDC (BioGRID) [PMID 30110629]; NUDT21 (BioGRID) [PMID 30110629]; NUMA1 (BioGRID) [PMID 33742100]; NUP35 (BioGRID) [PMID 32344865]; NUP98 (BIND/BioGRID/HPRD) [PMID 9858599, 15494311]; NUPR1 (BIND/BioGRID/HPRD) [PMID 11940591]; NUTM1 (BioGRID) [PMID 20676058, 24875858]; NUTM2F (IntAct) [PMID 35016035]; OAZ1 (BIND) [PMID 16137620]; OGDHL (BioGRID) [PMID 33742100]; OLA1 (BioGRID) [PMID 33742100]; OLIG2 (HPRD) [PMID 14576772]; OPA1 (BioGRID) [PMID 33742100]; OR2C1 (BioGRID) [PMID 30110629]; ORC2 (IntAct/BioGRID) [PMID 20808282]; OSBP (BioGRID) [PMID 33742100]; OSBPL3 (BioGRID) [PMID 30110629]; OSTM1 (BIND) [PMID 11314031]; OTUB1 (BioGRID) [PMID 30110629, 33742100]; OXSR1 (BioGRID) [PMID 33742100]; PA2G4 (BioGRID) [PMID 33742100]; PABPC1 (BioGRID) [PMID 33742100]; PABPC4 (BioGRID) [PMID 33742100]; PABPN1 (BioGRID) [PMID 33742100].
EP300 interacts with PAF1 (BioGRID) [PMID 33742100]; PAK2 (IntAct/BioGRID) [PMID 20936779]; PALLD (BioGRID) [PMID 33742100]; PALS2 (BioGRID) [PMID 33742100]; PANK4 (BioGRID) [PMID 33742100]; PARG (BioGRID) [PMID 33742100]; PARP1 (BioGRID) [PMID 12960163, 16204234, 18280497, 19622798, 24636898, 33742100]; PATL1 (BioGRID) [PMID 33742100]; PAX5 (BioGRID) [PMID 21357426, 31941781]; PAX6 (IntAct/BioGRID/HPRD) [PMID 10506141, 35140242]; PAX7 (IntAct/BioGRID) [PMID 35140242]; PAX8 (IntAct/BioGRID/HPRD) [PMID 10924503, 35140242]; PAX9 (IntAct/BioGRID) [PMID 35140242]; PAXIP1 (BioGRID) [PMID 11940591]; PC (BIND) [PMID 15494311]; PCAT1 (BioGRID) [PMID 33742100]; PCBP1 (BioGRID) [PMID 33742100]; PCBP2 (BioGRID) [PMID 33742100]; PCGF3 (DIP) [PMID 25519132]; PCGF5 (DIP) [PMID 25519132]; PCGF6 (DIP) [PMID 25519132]; PCK1 (BioGRID) [PMID 21726808, 28240261]; PCK2 (BioGRID) [PMID 21988832]; PCNA (BioGRID/HPRD) [PMID 11268218, 12937166, 14988403, 18263614, 24939902, 33742100 and 1 more]; PDCD2 (BioGRID) [PMID 33742100].
EP300 interacts with PDCD4 (BioGRID) [PMID 30110629, 33742100]; PDE10A (BIND) [PMID 11314031]; PDE12 (BioGRID) [PMID 33742100]; PDGFC (BIND) [PMID 15315758, 15494311]; PDHX (BioGRID/HPRD) [PMID 11756538]; PDIA3 (BioGRID) [PMID 33742100]; PDIA4 (BioGRID) [PMID 33742100]; PDIA5 (BioGRID) [PMID 33742100]; PDIA6 (BioGRID) [PMID 33742100]; PEBP1 (BioGRID) [PMID 30110629]; PELO (BioGRID) [PMID 33742100]; PELP1 (BioGRID) [PMID 11481323, 33742100]; PGAM1 (BioGRID) [PMID 33742100]; PGAM5 (BioGRID) [PMID 33742100]; PGR (BioGRID) [PMID 12574227]; PHAX (BioGRID) [PMID 33742100]; PHB1 (BioGRID) [PMID 33742100]; PHB2 (BioGRID) [PMID 33742100]; PHF23 (BioGRID) [PMID 33742100]; PHF6 (BioGRID) [PMID 33742100]; PHGDH (BioGRID) [PMID 30110629, 33742100]; PHKA2 (BioGRID) [PMID 18559531]; PIAS1 (BioGRID) [PMID 27032383]; PIAS3 (BioGRID/HPRD) [PMID 14691252]; PIK3R1 (IntAct/BioGRID) [PMID 21057544].
EP300 interacts with PIN1 (BIND/BioGRID) [PMID 16137620, 16227615]; PINX1 (BioGRID) [PMID 33742100]; PITX2 (BioGRID) [PMID 33742100]; PKD2 (BIND) [PMID 15315758, 15494311]; PKM (IntAct/BioGRID) [PMID 21620138, 24120661]; PKN2 (BioGRID) [PMID 33742100]; PLAGL1 (BioGRID) [PMID 16809786, 28260048]; PLCG1 (BioGRID) [PMID 33742100]; PLEKHB1 (BIND) [PMID 15494311]; PLG (BioGRID) [PMID 21988832]; PLK1 (IntAct) [PMID 21988832]; PLOD1 (BioGRID) [PMID 33742100]; PLRG1 (BioGRID) [PMID 33742100]; PLSCR1 (BioGRID) [PMID 21988832]; PLSCR2 (BioGRID) [PMID 21988832]; PML (BioGRID/HPRD) [PMID 11940591, 11980644, 17475621]; PNKP (BIND) [PMID 16137620]; PNO1 (BioGRID) [PMID 33742100]; PNPT1 (BioGRID) [PMID 33742100]; POLB (BioGRID) [PMID 12453427]; POLD2 (BioGRID) [PMID 21988832]; POLDIP3 (BioGRID) [PMID 33742100]; POLI (BioGRID) [PMID 30886224]; POLR1C (BioGRID) [PMID 33742100]; POLR2A (BIND/BioGRID) [PMID 9710619, 15899964, 16009131, 16916636, 33742100, 35831314].
EP300 interacts with POLR2L (BioGRID) [PMID 33742100]; POLR3C (BioGRID) [PMID 33742100]; POP1 (BioGRID) [PMID 33742100]; POU3F2 (BIND/IntAct/BioGRID/HPRD) [PMID 11029584]; PPAN (BioGRID) [PMID 33742100]; PPARA (BioGRID/HPRD) [PMID 9407140, 10336495, 12189208, 18797151]; PPARD (BioGRID/HPRD) [PMID 10567538, 16930961, 18797151]; PPARG (IntAct/BioGRID/HPRD) [PMID 10075656, 11287611, 11500849, 11877444, 12040021, 12479814 and 6 more]; PPARGC1A (BioGRID/HPRD) [PMID 12189208, 17050673]; PPIL2 (BioGRID) [PMID 33742100]; PPIL4 (BioGRID) [PMID 33742100]; PPM1G (BioGRID) [PMID 33742100]; PPP1CA (BioGRID) [PMID 30110629]; PPP1CC (BioGRID) [PMID 30110629]; PPP1R13B (IntAct/BioGRID) [PMID 21513714]; PPP1R13L (IntAct/BioGRID) [PMID 21513714, 25675294]; PPP1R3A (BioGRID) [PMID 33742100]; PPP2CA (BioGRID) [PMID 15632055]; PPP2R1A (BioGRID) [PMID 30110629]; PPP2R5A (BioGRID) [PMID 33742100]; PPP2R5C (IntAct/BioGRID/HPRD) [PMID 15632055]; PRCC (BioGRID) [PMID 33742100]; PRCP (BIND) [PMID 15494311]; PRDM2 (BioGRID) [PMID 15282304]; PRDM6 (BioGRID) [PMID 16537907].
EP300 interacts with PRDX4 (BioGRID) [PMID 33742100]; PREB (BioGRID) [PMID 33742100]; PRICKLE4 (BIND) [PMID 11314031]; PRKAA1 (BioGRID) [PMID 21567395]; PRKCA (BioGRID) [PMID 11020388, 26826385]; PRKCB (BioGRID) [PMID 11020388]; PRKCD (BioGRID/HPRD) [PMID 11020388, 12379484]; PRKDC (IntAct/BioGRID) [PMID 20808282, 30110629, 33742100]; PRKN (BioGRID) [PMID 35256949, 35509820]; PRMT1 (BioGRID) [PMID 18280497, 28883095, 30110629, 33742100]; PROX1 (BIND/BioGRID/HPRD) [PMID 11943779]; PRP4K (BioGRID) [PMID 33742100]; PRPF19 (BioGRID) [PMID 30110629, 33742100]; PRPF3 (BioGRID) [PMID 33742100]; PRPF31 (BioGRID) [PMID 30110629, 33742100]; PRPF40A (BioGRID) [PMID 30110629]; PRPF6 (BioGRID) [PMID 33742100]; PRPF8 (BioGRID) [PMID 30110629, 33742100]; PRPS1 (BioGRID) [PMID 33742100]; PSD2 (BioGRID) [PMID 33742100]; PSIP1 (BioGRID) [PMID 33742100]; PSMC2 (BioGRID) [PMID 30110629]; PSMC4 (BIND) [PMID 16137620]; PSMD1 (BioGRID) [PMID 33742100]; PSMD10 (BioGRID) [PMID 25400040].
EP300 interacts with PSMD2 (BioGRID) [PMID 33742100]; PSMD3 (BioGRID) [PMID 33742100]; PSMD6 (BioGRID) [PMID 33742100]; PSMD7 (BioGRID) [PMID 33742100]; PSMD8 (BioGRID) [PMID 33742100]; PSME3 (BioGRID) [PMID 33742100]; PSPC1 (BioGRID) [PMID 33742100]; PTBP1 (BioGRID) [PMID 33742100]; PTBP2 (BioGRID) [PMID 33742100]; PTCD3 (BioGRID) [PMID 33742100]; PTGS2 (BioGRID) [PMID 16928824, 21187340]; PTMA (BioGRID/HPRD) [PMID 10891508, 11967287]; PTMS (BioGRID) [PMID 16150697]; PTPN1 (BioGRID) [PMID 30110629]; PTPN13 (BIND) [PMID 15315758, 15494311]; PUF60 (BioGRID) [PMID 30110629, 33742100]; PUM1 (BioGRID) [PMID 33742100]; PURA (BioGRID) [PMID 33742100]; PURB (BioGRID) [PMID 33742100]; PUS7 (BioGRID) [PMID 33742100]; PWP1 (BioGRID) [PMID 33742100]; PYCR2 (BioGRID) [PMID 33742100]; PYGM (BIND) [PMID 15494311]; PYM1 (BioGRID) [PMID 33742100]; QARS1 (BioGRID) [PMID 30110629].
EP300 interacts with QPCTL (BIND) [PMID 16137620]; RABL6 (BioGRID) [PMID 33742100]; RACK1 (BioGRID) [PMID 27208796, 33742100]; RAD23A (BIND/HPRD) [PMID 11196199]; RAD50 (IntAct/BioGRID/HPRD) [PMID 16051665, 20808282]; RALY (BioGRID) [PMID 33742100]; RAN (BioGRID/HPRD) [PMID 12649209, 33742100]; RANGAP1 (BioGRID) [PMID 30110629]; RARA (BioGRID) [PMID 11980644, 16107701, 17475621, 29746960, 33742100]; RASGRP2 (BIND) [PMID 15494311]; RB1 (IntAct/BioGRID/HPRD) [PMID 11433299, 16878158, 17620057, 31753913]; RBBP4 (BioGRID) [PMID 30110629, 33742100, 35231103]; RBBP5 (BioGRID) [PMID 23870121, 33742100]; RBBP6 (BioGRID) [PMID 33742100]; RBBP7 (BioGRID) [PMID 30110629]; RBL1 (BIND/BioGRID) [PMID 15494311, 31753913]; RBL2 (BIND/HPRD) [PMID 12789259, 15525513]; RBM14 (DIP/BioGRID/HPRD) [PMID 11443112, 25519132, 33742100]; RBM15 (BioGRID) [PMID 26476216, 33742100]; RBM17 (BioGRID) [PMID 33742100]; RBM23 (BioGRID) [PMID 33742100]; RBM25 (BioGRID) [PMID 30110629, 33742100]; RBM26 (BioGRID) [PMID 33742100]; RBM27 (BioGRID) [PMID 33742100]; RBM28 (BioGRID) [PMID 33742100].
EP300 interacts with RBM39 (BioGRID) [PMID 30110629, 33742100]; RBM4 (BioGRID) [PMID 33742100]; RBM7 (BioGRID) [PMID 33742100]; RBMX (BioGRID) [PMID 33742100]; RBP2 (BioGRID) [PMID 33742100]; RBPJ (BioGRID) [PMID 35831314, 36129980]; RCC1 (BioGRID) [PMID 30110629, 33742100]; RCC2 (BioGRID) [PMID 30110629, 33742100]; RCN1 (BioGRID) [PMID 33742100]; RCN2 (BioGRID) [PMID 33742100]; RDH11 (BioGRID) [PMID 33742100]; RECQL4 (BioGRID) [PMID 19299466]; REL (BioGRID) [PMID 19948376, 21232847, 24529102]; RELA (BIND/IntAct/BioGRID/HPRD) [PMID 9096323, 10235267, 11533489, 11567019, 11585920, 12403783 and 25 more]; RERE (DIP/BioGRID) [PMID 17150957, 25519132]; RFC1 (BIND) [PMID 15315758, 15494311]; RFC2 (BioGRID) [PMID 33742100]; RFC3 (BioGRID) [PMID 33742100]; RFC4 (BioGRID) [PMID 33742100]; RGS11 (BioGRID) [PMID 33742100]; RIC8A (BioGRID) [PMID 33742100]; RIF1 (BioGRID) [PMID 30110629, 33742100]; RING1 (DIP/BioGRID) [PMID 25519132, 36413948]; RIOK1 (BIND/BioGRID) [PMID 11314031, 33742100]; RNF2 (DIP) [PMID 25519132].
EP300 interacts with RNF40 (BioGRID) [PMID 33742100]; RNGTT (BIND) [PMID 11314031]; RNH1 (BioGRID) [PMID 30110629]; RNPS1 (BioGRID) [PMID 30110629]; ROBO4 (BioGRID) [PMID 33742100]; ROCK1 (BioGRID) [PMID 33742100]; ROCK2 (IntAct/BioGRID) [PMID 30413785, 33742100]; RORA (BioGRID/HPRD) [PMID 9862959]; RORC (BioGRID) [PMID 26549310]; RPA1 (BioGRID) [PMID 30110629]; RPA3 (BioGRID) [PMID 30110629]; RPAP2 (BioGRID) [PMID 33742100]; RPAP3 (BioGRID) [PMID 33742100]; RPF1 (BioGRID) [PMID 33742100]; RPF2 (BioGRID) [PMID 33742100]; RPL14 (BioGRID) [PMID 33742100]; RPL27 (IntAct/BioGRID) [PMID 21988832]; RPL34 (BioGRID) [PMID 30110629]; RPL39 (BIND) [PMID 11314031]; RPN1 (BioGRID) [PMID 33742100]; RPN2 (BioGRID) [PMID 33742100]; RPRD1B (BioGRID) [PMID 33531691]; RPS26 (BioGRID) [PMID 23728348]; RPS27A (DIP) [PMID 19805293]; RPS6KA5 (BioGRID/HPRD) [PMID 12569367].
EP300 interacts with RPS6KB1 (BioGRID) [PMID 19961954]; RPS6KB2 (BioGRID) [PMID 19961954]; RPS9 (BIND) [PMID 16137620]; RPTOR (BioGRID) [PMID 29033323]; RRM1 (BIND/BioGRID) [PMID 15494311, 33742100]; RSBN1 (BioGRID) [PMID 33742100]; RSF1 (BioGRID) [PMID 33742100]; RTCB (BioGRID) [PMID 30110629, 33742100]; RTF1 (BioGRID) [PMID 33742100]; RTF2 (BioGRID) [PMID 33742100]; RTN4 (BioGRID) [PMID 33742100]; RTRAF (BioGRID) [PMID 33742100]; RUNX1 (IntAct/BioGRID/HPRD) [PMID 14752096, 16917507]; RUNX2 (BioGRID/HPRD) [PMID 12697832, 16613856, 16728531, 20851880]; RUNX3 (IntAct/BioGRID/HPRD) [PMID 15138260, 24229708]; RUVBL1 (IntAct) [PMID 20808282]; RUVBL2 (IntAct/BioGRID) [PMID 20808282]; RWDD1 (BioGRID) [PMID 33742100]; RXRA (BioGRID) [PMID 17761950]; RYBP (DIP) [PMID 25519132]; S100P (BioGRID) [PMID 33961781]; SACM1L (BioGRID) [PMID 33742100]; SAFB (BioGRID) [PMID 33742100]; SAFB2 (BioGRID) [PMID 33742100]; SARS2 (BIND) [PMID 16137620].
EP300 interacts with SART3 (BioGRID) [PMID 33742100]; SATB1 (BioGRID/HPRD) [PMID 14605447]; SAV1 (BioGRID) [PMID 21988832]; SBNO1 (BioGRID) [PMID 33742100]; SCAF4 (BioGRID) [PMID 33742100]; SCNM1 (BioGRID) [PMID 33742100]; SCO2 (BioGRID) [PMID 33742100]; SCRIB (BioGRID) [PMID 33742100]; SCYL1 (BioGRID) [PMID 33742100]; SDC1 (BioGRID) [PMID 25404732]; SEC62 (BioGRID) [PMID 33742100]; SEC63 (BIND/BioGRID) [PMID 11314031, 33742100]; SELENOP (BioGRID) [PMID 21988832]; SENP3 (IntAct/BioGRID/HPRD) [PMID 15632193, 19680224, 22684029]; SEPTIN11 (BioGRID) [PMID 30110629]; SEPTIN2 (BioGRID) [PMID 30110629, 33742100]; SEPTIN6 (BioGRID) [PMID 30110629]; SEPTIN8 (BioGRID) [PMID 30110629]; SERPINA5 (IntAct) [PMID 21988832]; SERTAD1 (BioGRID) [PMID 21988832]; SERTAD2 (BioGRID) [PMID 33961781]; SESN2 (BioGRID) [PMID 33742100]; SET (BioGRID/HPRD) [PMID 11073993, 30110629, 33742100]; SETD1A (IntAct/BioGRID) [PMID 23870121]; SETSIP (BioGRID) [PMID 30110629].
EP300 interacts with SF1 (BIND/BioGRID) [PMID 15494311, 30110629]; SF3A1 (BioGRID) [PMID 30110629, 33742100]; SF3A2 (BioGRID) [PMID 30110629, 33742100]; SF3A3 (BioGRID) [PMID 30110629, 33742100]; SF3B1 (BioGRID) [PMID 30110629, 33742100]; SF3B2 (BioGRID) [PMID 30110629, 33742100]; SF3B3 (BioGRID) [PMID 33742100]; SF3B6 (BioGRID) [PMID 30110629]; SFPQ (BioGRID) [PMID 33742100]; SFXN1 (BioGRID) [PMID 33742100]; SGK1 (BIND) [PMID 11314031]; SHOC2 (BioGRID) [PMID 33742100]; SIAH2 (BioGRID) [PMID 30063986]; SIGLEC12 (BIND) [PMID 16137620]; SIRT1 (IntAct/BioGRID/HPRD) [PMID 15632193, 19047049, 20660480, 34163012]; SIRT2 (BioGRID) [PMID 18722353, 18995842, 23934153]; SKP2 (IntAct/BioGRID) [PMID 18243116, 22770219, 26593157]; SLBP (BioGRID) [PMID 33742100]; SLC1A2 (BIND) [PMID 15494311]; SLC1A5 (BioGRID) [PMID 33742100]; SLC25A10 (BioGRID) [PMID 33742100]; SLC25A6 (BioGRID) [PMID 33742100]; SLC3A2 (BIND/BioGRID) [PMID 15494311, 33742100]; SLC6A5 (BIND) [PMID 15494311]; SLC7A5 (BioGRID) [PMID 26944194, 33742100].
EP300 interacts with SLK (BioGRID) [PMID 33742100]; SLTM (BioGRID) [PMID 33742100]; SMAD1 (BioGRID/HPRD) [PMID 10205054, 10673036, 16613856, 20851880, 22365546]; SMAD2 (BIND/BioGRID/HPRD) [PMID 9679056, 10199400, 11264182, 11371641, 12237408, 15623506 and 1 more]; SMAD3 (BIND/BioGRID/HPRD) [PMID 9679056, 9843571, 10497242, 10575014, 11058129, 11134049 and 16 more]; SMAD4 (BIND/BioGRID/HPRD) [PMID 9679056, 9843571, 10887155, 14612423, 18215124, 22033265 and 1 more]; SMAD5 (BioGRID) [PMID 16516194, 16613856]; SMAD7 (BioGRID/HPRD) [PMID 12408818]; SMARCA2 (BioGRID) [PMID 21079652]; SMARCA4 (BioGRID) [PMID 19448667, 35831314]; SMARCB1 (BioGRID) [PMID 35831314]; SMARCC1 (BioGRID) [PMID 30110629, 35831314]; SMARCC2 (BioGRID) [PMID 30110629, 35831314]; SMARCE1 (BioGRID) [PMID 30110629]; SMC1A (BioGRID) [PMID 24945803, 33742100]; SMC2 (BioGRID) [PMID 33742100]; SMC3 (BioGRID) [PMID 33742100]; SMC4 (BioGRID) [PMID 33742100]; SMU1 (BioGRID) [PMID 30110629]; SNAI1 (IntAct/BioGRID) [PMID 25314079, 28296173, 32494626, 34855201]; SND1 (BioGRID) [PMID 33742100]; SNIP1 (BioGRID/HPRD) [PMID 10887155, 17157259, 35945219]; SNRNP200 (BioGRID) [PMID 30110629]; SNRNP70 (BioGRID) [PMID 30110629]; SNRPA (BIND/BioGRID) [PMID 16137620, 30110629, 33742100].
EP300 interacts with SNRPA1 (BioGRID) [PMID 30110629]; SNRPB2 (BioGRID) [PMID 30110629]; SNRPD1 (BioGRID) [PMID 30110629]; SNRPD2 (BIND) [PMID 16137620]; SNW1 (IntAct/BioGRID/HPRD) [PMID 14985122, 33742100]; SNX1 (BioGRID) [PMID 33742100]; SNX3 (BIND) [PMID 11314031]; SNX9 (BioGRID) [PMID 33742100]; SON (BioGRID) [PMID 30110629]; SOX10 (IntAct/BioGRID) [PMID 35140242]; SOX15 (IntAct/BioGRID) [PMID 35140242]; SOX2 (IntAct/BioGRID) [PMID 28794006, 35140242]; SOX4 (IntAct/DIP/BioGRID) [PMID 19234109]; SOX7 (IntAct) [PMID 35016035]; SOX9 (IntAct/BioGRID/HPRD) [PMID 12732631, 15623506, 19828133, 35140242]; SP1 (BIND/DIP/BioGRID/HPRD) [PMID 10362258, 10651903, 10899165, 11030335, 11517158, 12200149 and 15 more]; SP3 (BioGRID/HPRD) [PMID 11517158, 12071960, 12200149, 16734381, 33742100]; SP6 (IntAct) [PMID 24759103]; SP7 (IntAct/BioGRID) [PMID 35140242]; SPAG5 (BioGRID) [PMID 33742100]; SPAG9 (BioGRID) [PMID 30110629]; SPART (BioGRID) [PMID 33742100]; SPATA1 (IntAct/BioGRID) [PMID 28514442]; SPHK1 (IntAct/BioGRID) [PMID 22227192, 24759103]; SPI1 (BIND) [PMID 15494311].
EP300 interacts with SPIB (BioGRID) [PMID 11864910]; SPTBN4 (BIND) [PMID 16137620]; SRC (BioGRID) [PMID 26695438]; SRCAP (BioGRID) [PMID 10347196, 11581372]; SREBF1 (BioGRID) [PMID 10235267, 12640139, 14615581, 20534441, 20817729]; SREBF2 (BioGRID/HPRD) [PMID 8918891]; SRP68 (BioGRID) [PMID 33742100]; SRP72 (BioGRID) [PMID 33742100]; SRPK1 (BioGRID) [PMID 33742100]; SRPK2 (BioGRID) [PMID 33742100]; SRRM2 (BioGRID) [PMID 30110629, 33742100]; SRRT (BioGRID) [PMID 33742100]; SRSF1 (BioGRID) [PMID 33742100]; SRSF11 (BioGRID) [PMID 30110629]; SRSF2 (BioGRID) [PMID 33742100]; SRSF4 (BioGRID) [PMID 30110629, 33742100]; SRSF5 (BioGRID) [PMID 33742100]; SRSF6 (BioGRID) [PMID 30110629, 33742100]; SRSF7 (BioGRID) [PMID 33742100]; SRSF9 (BioGRID) [PMID 33742100]; SRY (BioGRID) [PMID 15297880]; SS18 (BioGRID/HPRD) [PMID 11030627]; SS18L1 (BioGRID/HPRD) [PMID 14716005]; SSB (BioGRID) [PMID 30110629, 33742100]; SSBP2 (BioGRID) [PMID 30110629].
EP300 interacts with SSBP4 (BioGRID) [PMID 30110629]; SSRP1 (BioGRID) [PMID 30110629, 33742100]; SSX2 (BioGRID) [PMID 11030627]; SSX2B (BioGRID) [PMID 11030627]; STAT1 (BIND/BioGRID/HPRD) [PMID 8986769, 10464260, 11134049, 11923478, 12403783, 15824515 and 5 more]; STAT2 (BIND/BioGRID) [PMID 10464260, 15154850, 18678383]; STAT3 (BIND/BioGRID/HPRD) [PMID 10205054, 11923478, 15649887, 15653507, 15735682, 18782771 and 5 more]; STAT5A (BioGRID/HPRD) [PMID 9773981, 9989503, 26504087, 30110629]; STAT5B (HPRD) [PMID 9989503]; STAT6 (IntAct/BioGRID/HPRD) [PMID 10373589, 10454341, 15145939, 17237818, 23461825]; STAU1 (BioGRID) [PMID 33742100]; STIP1 (BioGRID) [PMID 30110629]; STK26 (BioGRID) [PMID 33742100]; STK39 (BioGRID) [PMID 33742100]; STMN1 (BioGRID) [PMID 30110629]; STOM (BioGRID) [PMID 30110629]; STON2 (BioGRID) [PMID 33742100]; STRAP (BioGRID) [PMID 18451878, 30110629, 33742100]; STRBP (BioGRID) [PMID 33742100]; STRN (BioGRID) [PMID 30110629]; STT3A (BioGRID) [PMID 33742100]; STT3B (BioGRID) [PMID 33742100]; STXBP2 (BioGRID) [PMID 30110629]; SUB1 (BioGRID/HPRD) [PMID 11279157, 19570987]; SUDS3 (BioGRID) [PMID 33742100].
EP300 interacts with SUMO1 (BioGRID) [PMID 35831314]; SUMO2 (BioGRID) [PMID 22578841]; SUMO3 (IntAct) [PMID 19680224]; SUPT16H (BioGRID) [PMID 30110629, 35831314]; SUPT4H1 (BioGRID) [PMID 33742100]; SUPT5H (BioGRID) [PMID 33742100]; SUPT6H (BioGRID) [PMID 33742100, 35831314]; SURF2 (BioGRID) [PMID 33742100]; SURF6 (BioGRID) [PMID 33742100]; SUV39H1 (HPRD) [PMID 11252719, 12789259]; SYK (BioGRID) [PMID 33742100]; SYNC (BioGRID) [PMID 33742100]; SYNCRIP (IntAct) [PMID 20808282]; SYNM (BioGRID) [PMID 33742100]; SYT8 (BIND) [PMID 15494311]; TACC2 (BIND/BioGRID/HPRD) [PMID 14767476]; TADA3 (BioGRID/HPRD) [PMID 11707411, 18089809]; TAF1 (BIND) [PMID 15899964]; TAF15 (IntAct/DIP/BioGRID) [PMID 18509338, 30110629, 33742100]; TAF1B (BioGRID) [PMID 11073993]; TAF6 (BioGRID) [PMID 33742100]; TAL1 (BioGRID/HPRD) [PMID 10490830, 11118214, 11756538]; TBC1D1 (BIND) [PMID 15315758, 15494311]; TBC1D17 (BIND) [PMID 16137620]; TBL2 (BioGRID) [PMID 33742100].
EP300 interacts with TBP (BIND/BioGRID) [PMID 8621548, 8995708]; TBR1 (IntAct/BioGRID) [PMID 35140242]; TBX21 (IntAct/DIP/BioGRID) [PMID 17075044]; TBXA2R (BIND) [PMID 16137620]; TBXT (IntAct/BioGRID) [PMID 35140242]; TCEA1 (BioGRID) [PMID 33742100]; TCF12 (BIND/BioGRID/HPRD) [PMID 11755530, 15333839, 30110629]; TCF3 (BioGRID/HPRD) [PMID 12435739, 14752053, 22207202]; TCF4 (IntAct/BioGRID/HPRD) [PMID 17410209]; TCF7L2 (BioGRID/HPRD) [PMID 12861022, 17050667]; TCL1A (IntAct/DIP/BioGRID) [PMID 19064921]; TCN1 (BIND) [PMID 15494311]; TDG (BioGRID/HPRD) [PMID 11864601]; TECR (BioGRID) [PMID 33742100]; TENT4A (BioGRID) [PMID 33742100]; TERF1 (BioGRID) [PMID 23307557]; TERF2 (BioGRID) [PMID 23307557]; TES (BioGRID) [PMID 33742100]; TFAP2A (IntAct/BioGRID/HPRD) [PMID 12586840, 25669978]; TFAP2C (BioGRID) [PMID 33742100]; TFB1M (BioGRID) [PMID 33742100]; TFEB (BIND) [PMID 11314031]; TFF1 (BIND) [PMID 10490106]; TFPT (BIND) [PMID 16137620]; TFRC (BioGRID) [PMID 30110629].
EP300 interacts with TGFB1 (BIND) [PMID 16137620]; TGFB1I1 (HPRD) [PMID 14755691]; TGFBR1 (BioGRID) [PMID 21629263]; TGS1 (BioGRID/HPRD) [PMID 11912212, 12189208, 12754253]; THPO (BioGRID) [PMID 21988832]; THRA (BioGRID) [PMID 12371907]; THRAP3 (BioGRID) [PMID 30110629]; TIMM44 (BioGRID) [PMID 33742100]; TIMM50 (BioGRID) [PMID 33742100]; TINAGL1 (BioGRID) [PMID 21988832]; TIPARP (BioGRID) [PMID 35439318]; TKT (BioGRID) [PMID 30110629]; TLE3 (DIP/BioGRID) [PMID 25519132, 37689310]; TLN1 (BioGRID) [PMID 33742100]; TLX1 (IntAct/BioGRID) [PMID 35140242]; TLX3 (IntAct/BioGRID) [PMID 35140242]; TMC5 (BioGRID) [PMID 33742100]; TMEM201 (BioGRID) [PMID 33742100]; TMEM41B (BIND) [PMID 15494311]; TMPO (BioGRID) [PMID 30110629]; TNF (BIND) [PMID 11314031]; TNFAIP3 (BIND) [PMID 11314031]; TNIP2 (BioGRID) [PMID 21988832]; TNK2 (BioGRID) [PMID 15964811]; TNPO1 (BioGRID) [PMID 33742100].
EP300 interacts with TNPO3 (BioGRID) [PMID 33742100]; TOE1 (BioGRID) [PMID 33742100]; TOP2A (BioGRID) [PMID 30110629]; TOP2B (BioGRID) [PMID 30110629]; TOP3B (BioGRID) [PMID 35748872]; TP53 (BIND/IntAct/DIP/BioGRID/HPRD) [PMID 9194564, 9194565, 9288740, 9652736, 9744860, 9809062 and 82 more]; TP53AIP1 (BIND) [PMID 15893728]; TP53BP1 (BioGRID/HPRD) [PMID 16051665, 29656893]; TP53BP2 (IntAct/BioGRID) [PMID 21513714]; TP63 (BioGRID/HPRD) [PMID 15965232, 23589370, 25911675, 30986748]; TP73 (BIND/IntAct/DIP/BioGRID/HPRD) [PMID 10648616, 11804596, 15175157, 15454570, 15893728, 18663001 and 2 more]; TPM1 (BioGRID) [PMID 30110629]; TPM4 (BioGRID) [PMID 33742100]; TPX2 (BioGRID) [PMID 33742100]; TRA2A (BioGRID) [PMID 33742100]; TRA2B (BioGRID) [PMID 30110629, 33742100]; TRAF2 (BioGRID) [PMID 21988832]; TRERF1 (BIND/BioGRID/HPRD) [PMID 11314031, 11349124]; TRIM21 (BioGRID) [PMID 33742100]; TRIM24 (BioGRID) [PMID 35906200]; TRIM25 (BioGRID) [PMID 29117863]; TRIM28 (BioGRID) [PMID 33742100]; TRIM5 (BIND) [PMID 15494311]; TRIM6 (BIND) [PMID 15494311]; TRIP4 (BioGRID/HPRD) [PMID 10454579].
EP300 interacts with TRMT1 (BioGRID) [PMID 30110629, 33742100]; TRMT1L (BioGRID) [PMID 33742100]; TSEN34 (BIND) [PMID 16137620]; TSG101 (BioGRID/HPRD) [PMID 10440698]; TSPAN32 (BIND) [PMID 15494311]; TSR1 (BioGRID) [PMID 33742100]; TSR3 (BioGRID) [PMID 33742100]; TTC4 (BioGRID) [PMID 33742100]; TTC5 (IntAct/BioGRID) [PMID 11511361, 18451878]; TTLL9 (BioGRID) [PMID 33742100]; TTYH1 (BIND) [PMID 16137620]; TUBB4A (BioGRID) [PMID 30110629]; TUFM (BioGRID) [PMID 33742100]; TULP3 (BioGRID) [PMID 33187986]; TWIST1 (BioGRID/HPRD) [PMID 10025406]; TXLNA (BioGRID) [PMID 33742100]; TXLNG (BioGRID) [PMID 33742100]; TXNL4A (BioGRID) [PMID 33742100]; TYW5 (BioGRID) [PMID 33742100]; U2AF1 (BioGRID) [PMID 33742100]; U2AF2 (BioGRID) [PMID 33742100]; U2SURP (BioGRID) [PMID 30110629, 33742100]; UBA5 (BioGRID) [PMID 33742100]; UBA52 (DIP) [PMID 19805293]; UBB (DIP) [PMID 19805293].
EP300 interacts with UBC (IntAct/DIP/BioGRID) [PMID 19805293, 23133622, 23934153, 36114200]; UBE2D1 (BioGRID) [PMID 12690203, 19805293]; UBE2I (BioGRID/HPRD) [PMID 8824223, 12718889, 28240261]; UBE2M (BioGRID) [PMID 30110629]; UBE2S (BioGRID) [PMID 33742100]; UBE3C (BioGRID) [PMID 33742100]; UBN1 (BioGRID) [PMID 23602572]; UBQLN1 (IntAct/BioGRID) [PMID 21988832]; UBTF (BioGRID) [PMID 12499368]; UFD1 (BioGRID) [PMID 33742100]; UFL1 (BioGRID) [PMID 33742100]; ULBP3 (BIND) [PMID 11314031]; UMPS (BioGRID) [PMID 33742100]; UPF1 (BioGRID) [PMID 30110629, 33742100]; UQCRC2 (BioGRID) [PMID 33742100]; USF1 (BioGRID) [PMID 17970752]; USF2 (BioGRID/HPRD) [PMID 10434034]; USO1 (BioGRID) [PMID 33742100]; USP12 (BioGRID) [PMID 34339675]; USP17L18 (BioGRID) [PMID 33742100]; USP24 (BioGRID) [PMID 33257797]; USP5 (BioGRID) [PMID 30110629]; USP7 (IntAct/BioGRID) [PMID 22810585, 35114313]; USP9X (BioGRID) [PMID 33742100]; UTP18 (BioGRID) [PMID 33742100].
EP300 interacts with UTS2 (BioGRID) [PMID 33742100]; UVRAG (BIND) [PMID 15494311]; VAC14 (BioGRID) [PMID 33742100]; VARS1 (BioGRID) [PMID 30110629]; VCP (BioGRID) [PMID 33742100]; VDR (IntAct/BioGRID) [PMID 15647825, 20089040, 32603375]; VHL (BioGRID) [PMID 16678111, 22071692, 24112038, 25749518]; VIRMA (BioGRID) [PMID 29507755]; VPS18 (BioGRID) [PMID 21988832]; VPS35 (BioGRID) [PMID 33742100]; VPS4A (BioGRID) [PMID 33742100]; VPS72 (BioGRID) [PMID 33742100]; WBP11 (BioGRID) [PMID 30110629, 33742100]; WBP4 (BioGRID) [PMID 33742100]; WDHD1 (BioGRID) [PMID 33742100]; WDR11 (BioGRID) [PMID 33742100]; WDR19 (BIND) [PMID 15315758, 15494311]; WDR44 (BioGRID) [PMID 33742100]; WDR5 (DIP/BioGRID) [PMID 23870121, 25519132]; WDR59 (BioGRID) [PMID 21988832]; WDR82 (IntAct/BioGRID) [PMID 23870121, 33742100]; WEE1 (BIND/BioGRID) [PMID 15494311, 33742100]; WRAP53 (BioGRID) [PMID 33742100]; WRNIP1 (BIND) [PMID 11314031]; XAB2 (BIND/BioGRID) [PMID 16137620, 33742100].
EP300 interacts with XPA (BioGRID) [PMID 11268218]; XPO1 (BioGRID) [PMID 30110629, 33742100]; XPO5 (BioGRID) [PMID 30110629, 33742100]; XPOT (BioGRID) [PMID 33742100]; XRCC5 (BioGRID) [PMID 29049411, 30110629, 33742100]; XRCC6 (BioGRID) [PMID 15023334, 33742100]; XRN2 (BioGRID) [PMID 33742100]; YAF2 (DIP) [PMID 25519132]; YAP1 (BioGRID) [PMID 15893728]; YBX1 (IntAct/BioGRID) [PMID 20856196]; YJU2 (BioGRID) [PMID 33742100]; YLPM1 (BioGRID) [PMID 33742100]; YWHAZ (BioGRID) [PMID 25770209, 30110629]; YY1 (DIP/BioGRID/HPRD) [PMID 7758944, 9199306, 11486036, 17510411, 18542060, 19279113 and 1 more]; ZBTB16 (BioGRID/HPRD) [PMID 15964811, 24821727]; ZBTB17 (IntAct/BioGRID/HPRD) [PMID 11283613, 12244100, 12840021]; ZBTB33 (BioGRID) [PMID 25288747]; ZBTB48 (BioGRID) [PMID 24382891]; ZBTB49 (BioGRID) [PMID 25245946]; ZBTB5 (BioGRID) [PMID 33051058]; ZBTB7B (BioGRID) [PMID 20810990]; ZBTB8A (BioGRID) [PMID 23329847]; ZC3H12A (BioGRID) [PMID 21988832]; ZC3H4 (BioGRID) [PMID 33742100]; ZC3HAV1 (BioGRID) [PMID 30110629].
EP300 interacts with ZC3HC1 (BioGRID) [PMID 33742100]; ZEB1 (BioGRID/HPRD) [PMID 12743039, 22384255]; ZEB2 (BioGRID) [PMID 22365546]; ZFP91 (BioGRID) [PMID 33742100]; ZFPM2 (HPRD) [PMID 15220332]; ZFR (BioGRID) [PMID 33742100]; ZNF106 (BioGRID) [PMID 32238831]; ZNF148 (BioGRID/HPRD) [PMID 10899165, 21828133]; ZNF24 (BioGRID) [PMID 33742100]; ZNF302 (BIND) [PMID 16137620]; ZNF350 (BioGRID) [PMID 25749518]; ZNF444 (BioGRID) [PMID 33961781]; ZNF449 (BioGRID) [PMID 10464260]; ZNF469 (BioGRID) [PMID 33742100]; ZNF48 (BioGRID) [PMID 33742100]; ZNF521 (BioGRID) [PMID 21357426, 31941781]; ZNF608 (DIP) [PMID 25519132]; ZNF609 (DIP) [PMID 25519132]; ZNF610 (BIND) [PMID 16137620]; ZNF613 (BIND) [PMID 16137620]; ZNF76 (BioGRID/HPRD) [PMID 16337145]; ZNF784 (BioGRID) [PMID 33961781]; ZNF880 (BIND) [PMID 16137620]; ZPR1 (BIND) [PMID 15494311]; ZRANB1 (BioGRID) [PMID 35944360].
EP300 interacts with ZRANB2 (HPRD) [PMID 11448987]; ZW10 (BioGRID) [PMID 33742100]; ZYX (BioGRID) [PMID 33742100].
EP300 is in a complex with ARID1A (CORUM) [PMID 8995708, 9584200]; CCNC (CORUM) [PMID 11867769]; CCNT1 (CORUM) [PMID 15546612]; CDK7 (CORUM) [PMID 15546612]; CDK8 (CORUM) [PMID 11867769, 15546612]; CDK9 (CORUM) [PMID 15546612]; CREBBP (CORUM) [PMID 8995708, 9267036, 9584200, 15546612]; CTNNB1 (CORUM) [PMID 15782138, 26841870]; E2F4 (CORUM) [PMID 12789259]; E2F5 (CORUM) [PMID 12789259]; EGR1 (CORUM) [PMID 15225550]; ESR1 (CORUM) [PMID 8876171, 11867769]; ESR2 (CORUM) [PMID 11867769]; HDAC1 (CORUM) [PMID 12789259]; HDAC6 (CORUM) [PMID 15782138]; HIPK2 (CORUM) [PMID 16917507]; ING1 (CORUM) [PMID 12015309]; INPP5K (CORUM) [PMID 15546612]; KAT2B (CORUM) [PMID 9267036, 16332960]; MAML1 (CORUM) [PMID 15546612]; MDM2 (CORUM) [PMID 11070080]; MED1 (CORUM) [PMID 11867769, 15546612]; MED10 (CORUM) [PMID 11867769]; MED12 (CORUM) [PMID 11867769]; MED13 (CORUM) [PMID 11867769].
EP300 is in a complex with MED14 (CORUM) [PMID 11867769]; MED16 (CORUM) [PMID 11867769]; MED17 (CORUM) [PMID 11867769]; MED20 (CORUM) [PMID 11867769]; MED21 (CORUM) [PMID 11867769]; MED23 (CORUM) [PMID 11867769]; MED24 (CORUM) [PMID 11867769]; MED6 (CORUM) [PMID 11867769]; MED7 (CORUM) [PMID 11867769]; NCOA1 (CORUM) [PMID 8876171, 11867769]; NCOA3 (CORUM) [PMID 9267036]; NOTCH1 (CORUM) [PMID 15546612]; PCNA (CORUM) [PMID 12015309]; PIAS3 (CORUM) [PMID 14691252]; POLR2A (CORUM) [PMID 15546612]; RBL2 (CORUM) [PMID 12789259]; RBPJ (CORUM) [PMID 15546612]; RUNX1 (CORUM) [PMID 16917507]; SMAD1 (CORUM) [PMID 10205054, 10232991, 10673036, 11752591, 17719560]; SMAD3 (CORUM) [PMID 11752591, 14691252, 17719560]; SMARCA4 (CORUM) [PMID 9584200]; SMARCB1 (CORUM) [PMID 9584200]; SMARCC1 (CORUM) [PMID 9584200]; SMARCC2 (CORUM) [PMID 9584200]; SOX4 (CORUM) [PMID 26841870].
EP300 is in a complex with STAT3 (CORUM) [PMID 10205054, 10232991]; SUMO1 (CORUM) [PMID 15782138]; SUPT16H (CORUM) [PMID 15546612]; SUPT6H (CORUM) [PMID 15546612]; SUV39H1 (CORUM) [PMID 12789259]; TBX5 (CORUM) [PMID 16332960]; TCF4 (CORUM) [PMID 15782138]; TP53 (CORUM) [PMID 11070080]; WWTR1 (CORUM) [PMID 16332960].